PMC3102637-1471-2105-12-99-S2.XLSX-11 Sigpathways In AA P 0 001-Unnamed 38 TEAD1
Homo sapiens, Enrichr library Rummagene transcription factors

Study: PMC3102637
Set type: gene sets mined from supplementary tables of open-access papers
Resource: https://rummagene.com/

Genes (10):
- AKT2 (AKT serine/threonine kinase 2)
- EPHB2 (EPH receptor B2)
- F2R (coagulation factor II thrombin receptor)
- ITGB7 (integrin subunit beta 7)
- KCNMA1 (potassium calcium-activated channel subfamily M alpha 1)
- KCNMB4 (potassium calcium-activated channel subfamily M regulatory beta subunit 4)
- KRAS (KRas proto-oncogene, GTPase)
- MYLK (myosin light chain kinase)
- PPP1CB (protein phosphatase 1 catalytic subunit beta)
- TAAR9 (trace amine associated receptor 9)
